# antifungal

Organism: Homo sapiens
Source: Harmonizome dataset GeneRIF Biological Term Annotations
Set type: biological term
Association: gene-biological term associations from literature-supported statements describing functions of genes
Measurement: association by literature curation

Genes (21):
PI3, PTGS2, FAM3A, PPBP, CLEC7A, S100A9, PTX3, CHGA, LTF, IL15, S100A8, SOD1, KCNH2, TGFB1, CST2, CHIT1, TLR9, MBL2, NLRP3, CLEC4E, SLPI
